# dorsal fin development (GO:0033337)

Organism: Danio rerio
Source: FishEnrichr library GO Biological Process GeneRIF Predicted zscore
Set type: genes predicted for the term from their co-expression with genes already linked to it

Genes (92):
lum, boc, col1a1b, vap, cdon, col4a6, met, sparc, slit3, cyp26b1, cfl1l, frem3, ephb4b, pak2a, col2a1b, quob, sdc2, bmp2a, prdm5, frem1b, plod1a, twist3, fgfr2, hes1, vclb,
tp63, gpc4, mmp14a, rpl5a, fbn3, cd2ap, fras1, hmcn2, fbln1, pdgfra, vwa2, slc9a3.2, tfap2a, ybx1, mmp14b, hoxb8a, myh9a, net1, dlx3b, gli2a, smo, mdka, tp53bp2a, notch3, lmx1ba,
egfl6, septin9a, kremen1, ackr3b, itga8, crabp2a, tbx2b, col4a5, adgrg6, sp9, anxa3a, mmp11a, col1a1a, col12a1b, jupa, erbb2, amotl2a, fgfr1a, cemip2, lamb1a, akt2, serpinh1b, wnt5b, frem2a, frem1a,
dlx5a, fzd2, creb3l2, pax9, cav1, thbs4b, krt8, col12a1a, ajuba, pard6gb, mmp2, aqp3a, and2, tfap2c, inppl1a, yap1, col18a1a
